# H3K27ac_H1 (part 1 of 2)

Organism: Homo sapiens
Source: Harmonizome dataset Roadmap Epigenomics Histone Modification Site Profiles
Set type: histone modification site profile
Association: gene-histone modification site profile associations by modification of histone near gene in cell or tissue
Measurement: histone DNA-binding by ChIP-seq

Genes (5092):
AAAS, AADACL3, AAGAB, AAMP, AARD, AARSD1, AASDHPPT, AATF, ABAT, ABCA7, ABCB10, ABCB8, ABCC10, ABCC5, ABCD1, ABCD3, ABCF2, ABHD11, ABHD12, ABHD13, ABHD17C, ABHD2, ABHD3, ABI1, ABITRAM,
ABL2, ABRACL, ABT1, ABTB1, ABTB2, ACAD11, ACAD8, ACAD9, ACADM, ACAP2, ACAT2, ACBD3, ACBD4, ACBD5, ACCS, ACER2, ACER3, ACLY, ACOT1, ACOT13, ACOT9, ACOX3, ACP1, ACP3, ACP6,
ACSBG1, ACSL3, ACSL4, ACTA2, ACTL6A, ACTR10, ACTR1B, ACTR2, ACTR3, ACTR3B, ACTR5, ACVR1, ACVR1B, ACVR2B, ADAM15, ADAM17, ADAM19, ADAM23, ADAM28, ADAM9, ADAMTS10, ADAMTS20, ADAMTS6, ADAMTS7, ADAMTSL3,
ADAT1, ADCK1, ADCY1, ADCY6, ADH1B, ADHFE1, ADIPOR2, ADISSP, ADK, ADO, ADPGK, ADPRS, ADRA2A, ADRA2B, ADRA2C, AFG2A, AFG2B, AFG3L1P, AFG3L2, AFMID, AFTPH, AGAP1, AGAP3, AGBL2, AGBL3,
AGBL5, AGFG1, AGFG2, AGGF1, AGL, AGMAT, AGO3, AGO4, AGPS, AGTPBP1, AHCTF1, AHCYL1, AHCYL2, AHI1, AHI1-DT, AHSA1, AIDA, AIFM1, AIMP2, AK1, AKAP11, AKAP13, AKAP5, AKAP7, AKAP8,
AKAP9, AKR7A2, AKT2, AKTIP, ALDH1B1, ALDH2, ALDH3A2, ALDH4A1, ALDH6A1, ALG1, ALG11, ALG2, ALG3, ALKBH4, ALKBH5, ALKBH8, ALX1, ALYREF, AMACR, AMDHD1, AMER1, AMN1, AMOTL2, AMPD2, AMZ2,
AMZ2P1, ANAPC1, ANAPC13, ANAPC15, ANAPC2, ANAPC7, ANGEL1, ANKDD1A, ANKEF1, ANKFY1, ANKIB1, ANKK1, ANKLE2, ANKMY2, ANKRD13A, ANKRD13C, ANKRD13C-DT, ANKRD17, ANKRD18B, ANKRD26, ANKRD28, ANKRD31, ANKRD34B, ANKRD36, ANKRD36B,
ANKRD37, ANKRD40, ANKRD46, ANKRD49, ANKRD9, ANKS1B, ANKS3, ANKS6, ANKZF1, ANO10, ANO5, ANO6, ANOS1, ANTKMT, ANXA4, ANXA7, AOX1, AP1AR, AP1B1, AP1M1, AP1M2, AP1S3, AP2A2, AP3B2, AP3M1,
AP3M2, AP3S1, AP4B1, AP4E1, AP5Z1, APAF1, APBB3, APC2, APCDD1, APEH, APEX1, APH1B, API5, APLF, APLP2, APMAP, APOBEC3B, APOM, APOO, APPL1, APPL2, APTX, AQP11, AR, ARF4,
ARFGAP1, ARFGAP2, ARFGEF1, ARFGEF2, ARFIP1, ARFIP2, ARFRP1, ARHGAP1, ARHGAP11A, ARHGAP24, ARHGAP26, ARHGAP31, ARHGAP42, ARHGAP5, ARHGAP8, ARHGEF10L, ARHGEF12, ARHGEF18, ARID2, ARID4A, ARID4B, ARID5B, ARIH2, ARL1, ARL14EP,
ARL15, ARL16, ARL2, ARL2-SNX15, ARL3, ARL4A, ARL4D, ARL5A, ARMC10, ARMC2, ARMC6, ARMC7, ARMC8, ARMCX1, ARMCX3, ARMCX4, ARMH1, ARNT2, ARPC1A, ARPC1B, ARPC3, ARPC4, ARPC4-TTLL3, ARPIN, ARPIN-AP3S2,
ARRDC1, ARSD, ARSJ, ARSK, ART5, ARV1, AS3MT, ASAH2B, ASAP3, ASB13, ASB6, ASB7, ASB8, ASCC1, ASF1B, ASNSD1, ASPH, ASPHD2, ASRGL1, ASTL, ASXL1, ASXL2, ATAD1, ATAD2, ATAD2B,
ATAD5, ATF1, ATF4, ATF7, ATG10, ATG101, ATG12, ATG13, ATG14, ATG16L1, ATG16L2, ATG2B, ATG4B, ATG4C, ATG4D, ATG7, ATG9A, ATM, ATP11B, ATP1A1, ATP1B3, ATP23, ATP2A2, ATP2C2, ATP5F1B,
ATP5F1C, ATP5MC1, ATP5MC2, ATP5MG, ATP5MJ, ATP5MK, ATP5PO, ATP6AP1, ATP6AP2, ATP6V0A2, ATP6V0B, ATP6V0C, ATP6V1C1, ATP6V1E1, ATP9A, ATPAF2, ATR, ATRN, ATRNL1, ATXN10, ATXN1L, ATXN7L1, ATXN7L2, AUP1, AURKB,
AUTS2, AVEN, AVPI1, AXIN1, AXL, B2M, B3GALNT1, B3GALNT2, B3GALT4, B3GALT6, B3GAT3, B3GLCT, B3GNT1, B3GNT4, B4GALNT4, B4GALT1, B4GALT7, B9D2, BABAM1, BABAM2, BAD, BAG3, BAG4, BAG5, BAIAP2,
BAMBI, BANP, BBLN, BBS10, BBS2, BBS4, BBS7, BBS9, BCAP29, BCAP31, BCAS2, BCAT2, BCCIP, BCDIN3D, BCKDHA, BCKDK, BCL11B, BCL2L2, BCL2L2-PABPN1, BCL7B, BCLAF1, BDNF-AS, BDP1, BEND6, BEST1,
BEX2, BEX4, BICD2, BID, BIK, BIRC2, BIRC5, BLCAP, BLMH, BLOC1S6, BLTP3A, BLVRA, BLZF1, BMAL1, BMF, BMP1, BMPR2, BMS1P4, BNC2, BNIPL, BOD1L1, BOLA3, BOLA3-DT, BOP1, BORA,
BORCS7, BORCS7-ASMT, BORCS8, BORCS8-MEF2B, BPHL, BRAF, BRCA1, BRCA2, BRCC3, BRD3, BRD3OS, BRD7, BRD8, BRD9, BRF2, BRI3, BRI3BP, BRIP1, BRIX1, BRK1, BRME1, BRMS1L, BROX, BRPF1, BRWD1,
BSCL2, BSDC1, BTAF1, BTBD1, BTBD10, BTBD17, BTBD6, BTBD9, BTF3L4, BTG4, BTN2A1, BTN2A3P, BUB3, BUD23, BYSL, BZW1, BZW2, C10orf88, C11orf24, C11orf58, C11orf68, C11orf91, C12orf42, C12orf43, C12orf60,
C14orf119, C14orf132, C15orf40, C16orf46, C16orf86, C16orf95, C17orf58, C18orf32, C19orf25, C19orf48P, C1GALT1C1, C1orf116, C1orf174, C1orf210, C1orf220, C1orf50, C1orf53, C1QTNF6, C21orf91, C22orf23, C2CD2, C2CD3, C2CD4C, C2orf15, C2orf42,
C2orf76, C3orf52, C3orf62, C5orf15, C5orf34, C6orf52, C6orf89, C9orf163, C9orf40, C9orf43, C9orf72, CA2, CAAP1, CAB39, CAB39L, CABIN1, CABLES2, CACFD1, CACNA1H, CACNA2D1, CACNA2D4, CACNB1, CACNB2, CACNB3, CACTIN,
CACTIN-AS1, CACYBP, CADM4, CADPS2, CALCOCO2, CALM3, CALML4, CALU, CAMK2D, CAMK2G, CAMK2N2, CAMK4, CAMKK1, CAMKMT, CAMLG, CAMSAP1, CAMTA2, CAND2, CANX, CAP1, CAPN10, CAPN15, CAPN5, CAPN7, CAPZA1,
CAPZB, CARD11, CARD8, CARD8-AS1, CARMIL3, CARNMT1, CASKIN1, CASP8AP2, CASTOR1, CASZ1, CAT, CATSPERQ, CBARP, CBFA2T2, CBFB, CBLB, CBLL1, CBX3, CBX6, CBX7, CBY1, CC2D1A, CC2D1B, CC2D2B, CCDC102A,
CCDC102B, CCDC12, CCDC124, CCDC127, CCDC134, CCDC137, CCDC138, CCDC142, CCDC15, CCDC159, CCDC163, CCDC167, CCDC171, CCDC174, CCDC28A, CCDC28B, CCDC34, CCDC43, CCDC51, CCDC59, CCDC63, CCDC66, CCDC7, CCDC77, CCDC8,
CCDC82, CCDC83, CCDC85C, CCDC86, CCDC87, CCDC90B, CCDC97, CCM2, CCNA2, CCNB1, CCNB2, CCNDBP1, CCNF, CCNG2, CCNQ, CCNT1, CCNT2, CCNYL1, CCP110, CCPG1, CCS, CCSER2, CCT2, CCT4, CCT5,
CCT6A2P, CCT6B, CCT8, CD24, CD276, CD2BP2, CD320, CD40, CD47, CD58, CD59, CD83, CD99, CD99L2, CD99P1, CDAN1, CDC14A, CDC16, CDC25B, CDC26, CDC27, CDC37, CDC37L1, CDC42BPA, CDC42BPB,
CDC42EP3, CDC42SE2, CDC5L, CDCA2, CDCA5, CDCA7L, CDCP1, CDH10, CDIN1, CDIPT, CDK11A, CDK11B, CDK17, CDK3, CDK5R1, CDK5RAP2, CDK5RAP3, CDK7, CDK8, CDK9, CDKAL1, CDKL2, CDKN2AIP, CDKN2D, CDKN3,
CDNF, CDO1, CDON, CDPF1, CEACAM1, CEBPG, CELF5, CEMIP2, CEMP1, CEND1, CENPA, CENPBD1P, CENPC, CENPE, CENPK, CENPP, CENPQ, CENPU, CENPV, CEP104, CEP112, CEP126, CEP162, CEP164, CEP170B,
CEP19, CEP192, CEP250, CEP290, CEP295, CEP350, CEP41, CEP43, CEP44, CEP57, CEP57L1, CEP63, CEP70, CEP76, CEP78, CEP83, CEP85, CERS6, CERT1, CES2, CFAP20, CFAP20DC, CFAP221, CFAP298, CFAP36,
CFAP43, CFAP57, CFAP61, CFAP68, CFAP77, CFDP1, CGNL1, CHAC1, CHAF1B, CHAMP1, CHCHD1, CHCHD3, CHCHD4, CHCHD5, CHD1L, CHD3, CHD6, CHEK2, CHGB, CHIC2, CHMP1A, CHMP3, CHPT1, CHRNA5, CHRNA7,
CHRNB4, CHST10, CHST13, CHST14, CHST3, CHST6, CHST7, CHST8, CHST9, CHSY1, CHTF18, CHURC1, CHURC1-FNTB, CIAO1, CIAO2B, CIAO3, CIAPIN1, CIB1, CIBAR1, CIBAR1-DT, CIMAP3, CIMIP6, CINP, CIP2A, CISD3,
CIT, CKAP2L, CKAP4, CLASP2, CLASRP, CLCC1, CLCN3, CLCN4, CLCN7, CLDN12, CLDN3, CLDN4, CLGN, CLHC1, CLIP1, CLIP2, CLIP3, CLN3, CLN5, CLN6, CLNS1A, CLPTM1L, CLTCL1, CMC1, CMC4,
CMPK1, CMSS1, CMTM6, CMTM7, CMTR1, CNDP2, CNIH2, CNKSR1, CNNM3, CNOT1, CNOT3, CNOT4, CNOT7, CNST, CNTD1, CNTNAP1, CNTROB, COA1, COA3, COA5, COA7, COA8, COG2, COG3, COG5,
COG6, COG8, COL13A1, COL23A1, COLCA1, COMMD10, COMMD2, COMMD3, COMMD3-BMI1, COMMD4, COMMD5, COMMD6, COP1, COPB1, COPB2, COPE, COPG1, COPG2, COPS3, COPS4, COPS6, COPS7A, COPZ1, COQ10B, COQ2,
COQ3, COQ5, COQ7, COQ9, CORO1B, CORO1C, CORO2A, CORO2B, COX10, COX16, COX17, COX18, COX4I1, COX5A, COX6A1, COX7A2, COX7A2L, CPAP, CPD, CPEB4, CPLANE1, CPLANE2, CPOX, CPSF2, CPSF3,
CPSF7, CPTP, CPZ, CRADD, CRBN, CREBL2, CREBZF, CREG1, CRELD1, CRIP3, CRISPLD1, CRLS1, CROCCP2, CROCCP3, CROT, CRTAC1, CRTAP, CRTC1, CRY1, CRY2, CSAD, CSNK1G1, CSNK2A1, CSNK2A2, CST3,
CSTB, CSTF2, CT62, CTAGE7P, CTBP1, CTCFL, CTDNEP1, CTDP1, CTF1, CTNNAL1, CTNNBIP1, CTNS, CTR9, CTSA, CTSH, CTSL, CTSO, CTSZ, CTU2, CTXN1, CUL2, CUL3, CUTC, CUZD1, CWC15,
CWC25, CWF19L1, CWF19L2, CXorf38, CXorf58, CYB561, CYB561A3, CYB561D2, CYB5B, CYB5D1, CYB5R1, CYB5R3, CYB5R5, CYBA, CYBC1, CYCS, CYFIP1, CYP2U1, CYP4V2, CYREN, CYSTM1, CYTH2, CYTH3, CZIB, D2HGDH,
DAAM1, DAP, DARS1, DBI, DBIL5P, DBNL, DBR1, DBT, DCAF1, DCAF10, DCAF11, DCAF12, DCAF16, DCAF6, DCAF8, DCBLD1, DCDC1, DCLK1, DCLRE1A, DCLRE1B, DCLRE1C, DCP1A, DCP1B, DCPH1, DCTD,
DCTN1, DCTN2, DCTPP1, DCXR, DDIT4L, DDOST, DDX1, DDX11, DDX12P, DDX19A, DDX23, DDX25, DDX31, DDX39A, DDX41, DDX46, DDX49, DDX5, DDX50, DDX51, DDX52, DDX54, DDX55, DDX59, DDX6,
DECR1, DELE1, DEMA1, DENND11, DENND1A, DENND2C, DENND4A, DENND5A, DENND6A, DENND6B, DEPDC1, DEPDC1B, DEPDC4, DEPDC5, DEPDC7, DERL1, DEXI, DFFB, DGAT2, DGCR5, DGCR6L, DGKD, DGKE, DGKK, DGKZ,
DGUOK, DHCR24, DHDH, DHFR, DHFR2, DHODH, DHRS1, DHRS4, DHRS7B, DHX32, DHX35, DHX36, DHX57, DHX8, DICER1, DICER1-AS1, DIP2A, DIPK1A, DIRAS1, DIS3, DIS3L2, DISP1, DISP3, DKC1, DLD,
DLG1, DLG4, DLGAP1, DMAC1, DMAC2, DMAC2L, DMAP1, DMC1, DMXL2, DNAAF10, DNAAF8, DNAAF9, DNAH10, DNAH11, DNAH14, DNAH3, DNAH7, DNAI4, DNAJA1, DNAJA3, DNAJB1, DNAJB11, DNAJB12, DNAJB2, DNAJB4,
DNAJB6, DNAJC1, DNAJC13, DNAJC14, DNAJC15, DNAJC17, DNAJC18, DNAJC19, DNAJC21, DNAJC24, DNAJC25, DNAJC25-GNG10, DNAJC27, DNAJC27-AS1, DNAJC28, DNAJC30, DNAJC8, DNAL1, DNAL4, DNLZ, DNMT1, DNPEP, DNPH1, DNTTIP1, DNTTIP2,
DOC2A, DOCK1, DOCK7, DOK1, DOLK, DONSON, DORIP1, DOT1L, DPCD, DPF2, DPH7, DPM3, DPP3, DPP4, DPP8, DPY30, DPYD, DPYSL5, DRAM2, DRAP1, DRC10, DRC9, DRG1, DRG2, DSE,
DSN1, DSTYK, DTD2, DTL, DTNB, DTWD2, DTX3, DTX3L, DUSP1, DUSP12, DUSP14, DUSP18, DUSP22, DUSP23, DXO, DYDC1, DYDC2, DYM, DYNC1I2, DYNC1LI2, DYNC2H1, DYNC2I1, DYNC2I2, DYNLRB1, DYNLT2B,
DYNLT3, DYRK1B, DZIP1, E2F2, E2F5, E2F6, E4F1, EAF1, EBAG9, EBNA1BP2, EBP, EBPL, ECE1, ECH1, ECHDC3, ECHS1, ECI1, ECSIT, EDA, EDC3, EDC4, EDEM3, EDF1, EED, EEF1A2,
EEF1AKMT1, EEF1AKMT2, EEF1B2, EEF1DP3, EEF2KMT, EEFSEC, EFCAB13, EFCAB14, EFCAB7, EFHC1, EFHD2, EFR3A, EFR3B, EFS, EFTUD2, EGF, EGFEM1P, EGLN2, EGLN3, EHD1, EHHADH, EID3, EIF1, EIF1AD, EIF1AY,
EIF2AK2, EIF2AK3, EIF2B2, EIF2B3, EIF2B4, EIF2B5, EIF2D, EIF3B, EIF3D, EIF3H, EIF3L, EIF4E2, EIF4EBP2, EIF4EBP3, EIF4G1, EIF4G2, EIF5, EIF6, ELAC2, ELAPOR2, ELK1, ELL2, ELMO2, ELMO3, ELOA,
ELOF1, ELOVL4, ELOVL7, ELP1, ELP2, ELP3, EMB, EMBP1, EMC10, EMC3, EMC7, EMC8, EMC9, EML1, EML5, EMP2, ENDOV, ENHO, ENKD1, ENOSF1, ENPP1, ENPP5, ENTPD2, ENTPD4, ENTPD5,
ENTPD6, ENTPD7, ENTREP2, ENY2, EP400, EP400P1, EPB41L2, EPC2, EPCAM, EPCIP-AS1, EPHB2, EPHX2, EPM2A, EPM2AIP1, EPRS1, EPS15, EPS15L1, EPS8, ERAL1, ERAP1, ERC1, ERCC1, ERCC3, ERCC4, ERCC6,
ERCC6L, ERCC6L2, ERG28, ERGIC1, ERGIC2, ERH, ERI1, ERI3, ERICH1, ERLIN1, ERLIN2, ERLN, ERMAP, ERMP1, ERN1, ERO1A, ERP44, ERV3-1, ERVK13-1, ERVMER34-1, ESF1, ESR2, ESRRA, ESYT2, ETF1,
ETFA, ETHE1, ETNPPL, ETV6, EVI5, EXD2, EXD3, EXO1, EXOC1, EXOC3, EXOC3-AS1, EXOC3L4, EXOC7, EXOSC1, EXOSC10, EXOSC4, EXOSC7, EXT1, EXTL1, EYA3, EYS, EZH2, F2R, F3, F7,
FA2H, FAABTP, FAAH, FAAH2, FAAP24, FADD, FADS3, FAF1, FAHD1, FAIM, FAM110A, FAM110C, FAM114A1, FAM114A2, FAM117A, FAM120A2P, FAM120AOS, FAM120B, FAM120C, FAM124A, FAM131A, FAM133A, FAM133B, FAM135A, FAM13A,
FAM13B, FAM149B1, FAM151B, FAM161B, FAM162A, FAM168A, FAM168B, FAM169A, FAM174B, FAM199X, FAM204A, FAM216A, FAM218A, FAM220A, FAM234B, FAM32A, FAM3C, FAM47E, FAM47E-STBD1, FAM50B, FAM76A, FAM86B2, FAM86EP, FAM86FP, FAM8A1,
FAM91A1, FANCA, FANCB, FANCD2, FANCE, FANCF, FANCG, FANCI, FAR1, FARP1, FARS2, FASTKD3, FASTKD4, FAT1, FAU, FAXDC2, FBF1, FBL, FBN2, FBXL13, FBXL14, FBXL18, FBXL20, FBXL3, FBXL4,
FBXL5, FBXL6, FBXL9P, FBXO10, FBXO11, FBXO16, FBXO17, FBXO28, FBXO3, FBXO33, FBXO34, FBXO42, FBXO45, FBXO48, FBXO7, FBXW2, FCHO1, FCHO2, FCSK, FDPS, FDX1, FDX2, FDXR, FECH, FEM1A,
FEN1, FES, FEZ2, FGD1, FGF1, FGF14-IT1, FGFR1OP2, FGFR4, FHIP1B, FHIP2B, FHOD1, FHOD3, FICD, FIGN, FIGNL1, FIP1L1, FIS1, FJX1, FKBP10, FKBP11, FKBP15, FKBP1A, FKBP1A-SDCBP2, FKBP7, FKBP8,
FKBPL, FKRP, FLCN, FLII, FLJ22184, FLRT3, FLT3, FLYWCH2, FMC1, FMN1, FMNL3, FN1, FN3K, FNDC4, FNIP1, FNIP2, FNTA, FOXN2, FOXO4, FOXP4, FOXRED1, FOXRED2, FPGS, FPGT, FPGT-TNNI3K,
FRA10AC1, FRAT2, FREM2, FRMD5, FRMD6-AS1, FSAF1, FSBP, FSD1, FSD1L, FTSJ1, FUBP1, FUBP3, FUCA2, FUNDC1, FUNDC2, FUOM, FUS, FUT2, FUT4, FUT9, FUZ, FXR1, FXR2, FYB2, FYRD1,
FZD2, FZD4, G3BP1, G6PD, GAA, GABARAPL1, GABPA, GABPB1, GABPB1-IT1, GADD45B, GAK, GAL3ST4, GALK1, GALNS, GALNT10, GALNT11, GALNT12, GALNT2, GALNT6, GALT, GAPVD1, GAREM1, GARIN5A, GARNL3, GARRE1,
GART, GAS2L1, GAS2L3, GATAD2A, GATAD2B, GBE1, GBF1, GBX2, GCA, GCC1, GCFC2, GCH1, GCSH, GEM, GEMIN2, GEMIN4, GEMIN8P4, GEN1, GET3, GFM1, GFM2, GFOD2, GFUS, GGCT, GGCX,
GGH, GGPS1, GH2, GHR, GID4, GINM1, GINS1, GINS3, GIT2, GJC3, GK5, GKAP1, GLB1, GLCE, GLDC, GLG1, GLI2, GLI4, GLIPR1L2, GLMN, GLO1, GLOD4, GLT8D1, GLYR1, GM2A,
GMDS, GMEB1, GMEB2, GMPPA, GMPPB, GMPR2, GMPS, GNA13, GNAI1, GNAO1, GNAQ, GNAS-AS1, GNB1L, GNB2, GNB4, GNG10, GNG4, GNG5, GNL3, GNL3L, GNPAT, GNPTG, GNS, GOLGA1, GOLGA2,
GOLGA4, GOLGA5, GOLGA7, GOLGB1, GOLM2, GORASP1, GOSR1, GOSR2, GOT1, GPAA1, GPALPP1, GPAT4, GPATCH1, GPATCH2, GPATCH2L, GPATCH3, GPATCH4, GPBP1L1, GPC2, GPC4, GPCPD1, GPHA2, GPHRB, GPN3, GPR139,
GPR143, GPR157, GPR173, GPR180, GPR27, GPR37, GPR63, GPR75, GPR75-ASB3, GPRC5C, GPRIN1, GPRIN2, GPRIN3, GPS1, GPS2, GPT2, GPX8, GRAMD4, GRB2, GRHPR, GRINA, GRIPAP1, GRK2, GRK3, GRK6,
GRM7, GRPEL1, GRWD1, GSK3B, GSS, GSTCD, GSTK1, GSTM1, GSTO2, GTF2A2, GTF2B, GTF2E2, GTF2H1, GTF2H5, GTF2IRD1, GTF2IRD2, GTF3C1, GTF3C4, GTF3C5, GTPBP4, GTPBP8, GTSE1, GTSE1-DT, GUCD1, GUF1,
GUK1, GUSBP11, GXYLT1, GYG1, GYS1, H1-10, H1-10-AS1, H2AC20, H2AX, H2AZ1, H2AZ2, H2BC14, H2BC18, H2BC26, H4C3, H6PD, HAAO, HABP4, HACD3, HACE1, HACL2, HADH, HAGH, HARBI1, HARS1,
HARS2, HAS2, HASPIN, HAT1, HAUS2, HAUS3, HAUS8, HAX1, HBEGF, HCCS, HCFC2, HCG11, HDAC1, HDAC4, HDDC2, HDHD5-AS1, HDLBP, HEATR1, HEATR5A, HECTD1, HECTD4, HEG1, HELQ, HELZ2, HEMK2,
HERC1, HERC5, HERPUD2, HES6, HEXA, HEXA-AS1, HEXB, HEXD, HEY1, HEYL, HFM1, HGS, HGSNAT, HIBADH, HIF1AN, HIGD2A, HIGD2B, HILPDA, HINFP, HINT3, HIP1, HIP1R, HIPK2, HIPK3, HIRA,
HJURP, HLA-E, HM13, HMBS, HMCES, HMGB2, HMGCL, HMGCR, HMGCS1, HMGXB3, HMMR, HMOX2, HMSD, HNRNPA1, HNRNPA1P10, HNRNPA2B1, HNRNPA3, HNRNPH2, HNRNPH3, HNRNPR, HNRNPUL2, HNRNPUL2-BSCL2, HOMER1, HOMEZ, HOOK3,
HPRT1, HPS4, HPS5, HRK, HS1BP3, HS3ST3A1, HS3ST4, HSCB, HSF1, HSF2, HSF2BP, HSPA13, HSPA14, HSPA5, HSPA9, HSPB6, HSPD1, HSPE1, HSPE1-MOB4, HSPH1, HTATSF1, HTR3A, HTR7, HTT, HTT-AS,
HUNK, HUS1, HVCN1, HYAL3, HYI, HYOU1, HYPK, IAH1, IARS1, IARS2, IBA57, IBTK, ICAM1, IDE, IDH3B, IDH3G, IDI1, IDNK, IER3IP1, IER5, IFI27L2, IFI30, IFNAR1, IFT122, IFT27,
IFT52, IFT70A, IFT70B, IFT88, IGF2BP3, IGF2R, IGHMBP2, IGLON5, IGSF21, IGSF3, IGSF9B, IK, IKBIP, IKBKB, IKZF4, IL17RC, IL17RD, IL17RE, IL23A, IL4R, IL6ST, ILF2, ILKAP, ILRUN, IMP3,
IMPA1, IMPA2, ING2, ING3, ING4, INHA, INO80, INO80E, INPP5B, INPP5F, INPP5J, INSIG1, INSIG2, INSR, INTS10, INTS11, INTS12, INTS13, INTS14, INTS15, INTS2, INTS4, INTS5, INTS7, INVS,
IPO11, IPO8, IPPK, IQCC, IQGAP1, IQGAP2, IQGAP3, IRAG1-AS1, IRAK1BP1, IRAK4, IRF1, IRF2, IRF2BP2, IRF2BPL, IRF6, IRGQ, IRS2, IRX3, IRX5, ISCA2, ISG20, ISL1, ISOC1, IST1, ISYNA1,
ITCH, ITFG2, ITGA1, ITGA3, ITGA5, ITGAV, ITGB3BP, ITGB4, ITM2A, ITPR1, ITPR2, ITPRIPL1, ITSN2, IVNS1ABP, IZUMO1, IZUMO4, JADE2, JAG1, JAK1, JAK2, JAKMIP1, JAM2, JAZF1, JAZF1-AS1, JKAMP,
JMJD1C, JMJD4, JMJD8, JPH1, JPH3, JPH4, JPT2, JRK, JRKL, KANK1, KANK2, KANSL2, KANSL3, KAT5, KAT8, KATNA1, KATNAL1, KATNAL2, KATNB1, KATNIP, KAZALD1, KBTBD11, KBTBD2, KBTBD3, KBTBD4,
KBTBD7, KCNB2, KCNC4, KCNH2, KCNJ11, KCNJ13, KCNJ2, KCNK1, KCNK5, KCNMA1, KCNQ1, KCNQ4, KCP, KCTD10, KCTD13, KCTD15, KCTD16, KCTD18, KCTD3, KCTD6, KCTD7, KCTD8, KCTD9, KDELR2, KDF1,
KDM1B, KDM4B, KDM4D, KDM5C, KDM7A, KDSR, KGD4, KHDC4, KHDRBS1, KHDRBS2, KHK, KHNYN, KHSRP, KIAA0232, KIAA0513, KIAA0753, KIAA0930, KIAA1143, KIAA1328, KIAA1549, KIAA1586, KIAA1958, KICS2, KIF13B, KIF14,
KIF15, KIF18A, KIF18B, KIF1B, KIF20A, KIF21A, KIF22, KIF27, KIF2C, KIF3A, KIF3C, KIF7, KIFBP, KIN, KIRREL2, KIT, KITLG, KIZ, KLF16, KLF6, KLHDC10, KLHDC2, KLHDC3, KLHDC4, KLHDC7A,
KLHDC9, KLHL11, KLHL2, KLHL22, KLHL25, KLHL28, KLHL3, KLHL32, KLHL36, KLHL8, KLK13, KLKB1, KLLN, KLRG2, KMT2A, KMT2C, KMT5A, KNOP1, KNSTRN, KPNA1, KPNA2, KPNA4, KPNA6, KPTN, KRABD4,
KRAS, KRCC1, KRIT1, KRR1, KRT7, KRTCAP3, KTN1, KTN1-AS1, KXD1, L2HGDH, L3HYPDH, L3MBTL1, L3MBTL2, L3MBTL4, LACC1, LACTB, LACTB2, LAMA1, LAMA4, LAMB2, LAMP1, LAMP2, LAMTOR3, LAMTOR4, LAMTOR5,
LANCL2, LAP3, LARS2, LASP1, LATS2, LBR, LCA5, LCLAT1, LCMT1, LCMT2, LCN10, LCORL, LCTL, LDLRAD3, LDLRAP1, LDOC1, LEF1, LEMD3, LENG1, LENG8, LENG9, LEO1, LEPR, LEPROT, LEPROTL1,
LETMD1, LGALS12, LGALSL, LGI4, LHFPL1, LHFPL2, LHFPL4, LHX4, LHX5, LIAT1, LIG3, LIG4, LIMK2, LIMS1, LIN52, LIN7B, LIN7C, LINC00115, LINC00235, LINC00240, LINC00339, LINC00467, LINC00471, LINC00472, LINC00526,
LINC00612, LINC01465, LINC01547, LINC02872, LINC02913, LIPT1, LLPH, LMAN1, LMBR1, LMBR1L, LMF2, LMLN, LMNA, LMTK1, LMTK2, LMTK3, LNPEP, LOC100129917, LOC100130451, LOC100130691, LOC100130987, LOC100131347, LOC100131691, LOC100133091, LOC100133315,
LOC100268168, LOC100272217, LOC100287042, LOC100287944, LOC100288069, LOC100288842, LOC100288846, LOC100288911, LOC100289495, LOC100289561, LOC100294362, LOC100505658, LOC100506083, LOC100506368, LOC100507373, LOC100507462, LOC100507564, LOC100507634, LOC100630923, LOC256880, LOC257396, LOC283335, LOC283922, LOC284023, LOC284080,
LOC284294, LOC285074, LOC285484, LOC286059, LOC339803, LOC339874, LOC344967, LOC391322, LOC439994, LOC440600, LOC441242, LOC642846, LOC642852, LOC645513, LOC646626, LOC646762, LOC652276, LOC728752, LOC730101, LOC730102, LOH12CR2, LOXL1, LOXL2, LOXL3, LPAR1,
LPAR4, LPCAT3, LPCAT4, LPGAT1, LRCH3, LRIG2, LRIG3, LRP10, LRP11, LRP12, LRP6, LRPAP1, LRR1, LRRC14, LRRC20, LRRC23, LRRC24, LRRC27, LRRC34, LRRC40, LRRC42, LRRC46, LRRC49, LRRC57, LRRC58,
LRRC59, LRRC75B, LRRC8C-DT, LRRCC1, LRRFIP1, LRRFIP2, LRRIQ3, LRRTM4, LRTOMT, LRWD1, LSAMP, LSM1, LSM14A, LSM3, LSM6, LSR, LSS, LTA4H, LTN1, LTO1, LTV1, LXN, LY75, LY75-CD302, LYAR,
LYRM4, LYRM9, LYSMD1, LYSMD4, LZTR1, M1AP, M6PR, MACF1, MACO1, MACROD2, MAD2L1BP, MAF1, MAGEF1, MAGOH, MAIP1, MALT1, MAML1, MAN1A1, MAN1B1, MAN2B1, MAN2B2, MANBAL, MANEAL, MANF, MANSC1,
MAP2K1, MAP2K5, MAP2K7, MAP3K12, MAP3K14, MAP3K20, MAP3K21, MAP3K3, MAP3K7, MAP3K8, MAP4K2, MAP4K3, MAP6D1, MAPDA, MAPK1, MAPK3, MAPK7, MAPK9, MAPKAP1, MAPKAPK3, MAPKBP1, MAPRE3, MAPT, MARCHF6, MARCHF8,
MARCHF9, MARCKS, MARCKSL1, MARF1, MARS2, MAST1, MATCAP2, MATN3, MAU2, MAVS, MAX, MBD1, MBOAT1, MBTPS1, MCAT, MCCC1, MCHR1, MCM3, MCM4, MCM8, MCMBP, MCRS1, MCTP1, MCTS1, MCTS2,
MCU, MDM4, MDP1, ME1, MEAF6, MECP2, MED1, MED10, MED11, MED13, MED13L, MED14, MED15, MED17, MED18, MED19, MED20, MED22, MED26, MED27, MED28, MED29, MED30, MED8, MEF2A,
MEIS2, MELK, MEMO1, MERTK, MESD, METAP1, METAP2, METRNL, METTL1, METTL14, METTL15, METTL16, METTL17, METTL18, METTL21A, METTL23, METTL25B, METTL2A, METTL2B, METTL6, METTL9, MEX3B, MFAP3, MFAP4, MFN1,
MFN2, MFSD6L, MFSD8, MGA, MGAT1, MGAT2, MGC72080, MGMT, MGST2, MGST3, MIB2, MICOS10, MICOS10-NBL1, MICU1, MICU3, MIEF1, MIER1, MIER3, MIF4GD, MIGA1, MINDY2, MINDY3, MINDY4, MIOS, MIPOL1,
MIR1181, MIR1207, MIR124-1, MIR1470, MIR1539, MIR2110, MIR3124, MIR3153, MIR3184, MIR3189, MIR31HG, MIR320A, MIR320B2, MIR320C1, MIR3654, MIR3655, MIR3665, MIR3928, MIR3936HG, MIR423, MIR4309, MIR4429, MIR4442, MIR4460, MIR4469,
MIR4470, MIR4479, MIR4515, MIR4648, MIR4651, MIR4727, MIR4729, MIR4741, MIR4754, MIR484, MIR497HG, MIR574, MIR611, MIR636, MIR638, MIR639, MIR760, MIR762, MIR933, MIRLET7A3, MIRLET7I, MIS18A, MIS18BP1, MKRN2, MLH1,
MLH3, MLLT3, MLX, MLXIP, MLYCD, MMAB, MMGT1, MMP17, MMP24, MMP25, MMRN2, MMS19, MMUT, MND1, MNS1, MOB1B, MOB3A, MOB3C, MOCS1, MOCS2, MOGAT1, MOGS, MON1A, MON1B, MON2,
MORN1, MORN2, MOSPD1, MOSPD2, MPHOSPH6, MPI, MPLKIP, MPP3, MPRIP, MPST, MPV17, MPV17L2, MPZL3, MRAS, MRE11, MRFAP1, MRI1, MRM3, MRPL1, MRPL11, MRPL12, MRPL13, MRPL15, MRPL2, MRPL21,
MRPL32, MRPL33, MRPL37, MRPL39, MRPL41, MRPL45P2, MRPL47, MRPL49, MRPL50, MRPL55, MRPL57, MRPL9, MRPS11, MRPS12, MRPS16, MRPS17, MRPS18C, MRPS2, MRPS21, MRPS23, MRPS24, MRPS25, MRPS26, MRPS28, MRPS31,
MRPS33, MRPS6, MRTFA, MRTFB, MSANTD2, MSANTD4, MSC, MSH2, MSI1, MSL3, MSL3B, MSRB1, MSRB3, MST1R, MSTO2P, MSX2P1, MT1F, MTARC1, MTARC2, MTBP, MTCH2, MTCP1, MTERF2, MTERF3, MTERF4
